FAT3
Homo sapiens, Harmonizome dataset Pathway Commons Protein-Protein Interactions

FAT atypical cadherin 3.  (NCBI Entrez Gene Database, 120114)

Link: http://www.ncbi.nlm.nih.gov/gene/120114
Set type: interacting protein
Association: protein-protein associations from low-throughput or high-throughput protein-protein interaction data
Measurement: association by data aggregation

Genes (15):
- ERBB4 (erb-b2 receptor tyrosine kinase 4)
- FER (FER tyrosine kinase)
- CSNK2A1 (casein kinase 2 alpha 1)
- SRC (SRC proto-oncogene, non-receptor tyrosine kinase)
- PTPN1 (protein tyrosine phosphatase non-receptor type 1)
- ERBB3 (erb-b2 receptor tyrosine kinase 3)
- ERBB2 (erb-b2 receptor tyrosine kinase 2)
- CTNND1 (catenin delta 1)
- RYK (receptor like tyrosine kinase)
- CSNK2A2 (casein kinase 2 alpha 2)
- HPRT1 (hypoxanthine phosphoribosyltransferase 1)
- FYN (FYN proto-oncogene, Src family tyrosine kinase)
- CSNK2B (casein kinase 2 beta)
- CTNND2 (catenin delta 2)
- EGFR (epidermal growth factor receptor)
